Organism: Homo sapiens
Source: miEAA, miRTarBase mature

microRNAs (21):
- hsa-miR-299-5p
- hsa-miR-29b-1-5p
- hsa-miR-3116
- hsa-miR-30b-5p
- hsa-miR-550a-3-5p
- hsa-let-7b-5p
- hsa-miR-124-3p
- hsa-miR-340-5p
- hsa-miR-550a-5p
- hsa-miR-3606-3p
- hsa-miR-513c-3p
- hsa-miR-4720-3p
- hsa-miR-4804-3p
- hsa-miR-193b-3p
- hsa-miR-4738-3p
- hsa-miR-4668-3p
- hsa-miR-661
- hsa-miR-550b-2-5p
- hsa-miR-24-3p
- hsa-miR-513a-3p
- hsa-miR-1271-3p

microRNA set: CDCA7
